# cellular protein modification process (GO:0006464)

Organism: Caenorhabditis elegans
Source: WormEnrichr library GO Biological Process GeneRIF Predicted zscore
Set type: genes predicted for the term from their co-expression with genes already linked to it

Genes (200):
abi-1, acs-13, aka-1, ani-2, asps-1, B0511.12, bath-30, brf-1, C04B4.2, C06A5.3, C16C10.1, C16C8.12, C27C12.3, C27D9.1, C32D5.10, C50B6.3, C50E3.5, C50F2.2, cbd-1, ccz-1, cdc-25.1, cdc-7, cey-2, cey-3, cgh-1,
chin-1, chs-1, clk-2, cpb-3, cpg-1, cyb-2.2, D1044.6, daf-18, deps-1, dgtr-1, dvc-1, egg-3, egg-6, ent-5, F02E8.4, F19B10.5, F23D12.2, F26G1.1, F31F6.1, F31F6.2, F33G12.3, F45F2.10, F54E12.2, F55A11.7, F55A12.5,
F56C9.3, F59A3.2, fbxa-170, fsn-1, gei-14, gex-3, gla-3, gld-3, gldi-5, glp-1, gls-1, gon-14, gon-4, gras-1, gsox-1, gtbp-1, H04D03.2, har-2, him-1, him-8, hop-1, hpo-40, hpr-17, hrde-1, hxk-1,
ikke-1, ima-1, ima-2, ing-3, ints-2, inx-14, K09E3.7, K12D12.5, kin-4, klp-19, lat-1, let-99, lotr-1, M01F1.8, maph-1.2, marc-3, mask-1, meg-1, meg-2, memi-1, memi-2, memi-3, mex-1, mex-5, mex-6,
mina-1, mip-1, mip-2, mre-11, mrp-4, msh-6, mut-7, nefr-1, nemp-1, nfx-1, nish-1, nmat-2, nmy-2, nos-1, npp-14, npp-7, npp-9, oma-2, oops-1, orc-1, orc-4, par-3, pgap-1, pgm-3, picc-1,
plk-1, pos-1, ptc-1, ptr-2, puf-11, puf-3, puf-5, puf-6, puf-7, pup-2, pzf-1, R02F2.4, R04D3.3, R05H10.3, R06C7.2, R07B7.2, R119.1, rad-54.L, rcor-1, rev-3, rga-3, rme-2, rmh-1, rskn-1, rtel-1,
samp-1, scc-1, scc-3, sel-5, set-14, sgo-1, smc-6, snpc-1.2, spe-39, spn-4, sqv-5, srdf-3, srgp-1, sun-1, sup-17, supr-1, szy-4, T05H10.1, T11G6.5, T12C9.7, T13F2.6, T22D1.5, T23B12.6, T24D1.2, T24D1.3,
tbcd-1, tdc-1, trcs-1, txdc-15, usip-1, usp-46, usp-48, vha-7, W06B4.1, wago-1, wago-4, wdr-5.3, wee-1.3, xnd-1, Y50D4C.6, zif-1, zipt-11, zipt-7.1, ZK616.5, ZK973.1, ztf-1, ztf-8, zwl-1, zyg-11, zyg-9
